# establishment of protein localization to chromosome

Organism: Saccharomyces cerevisiae S288C
Source: Gene Ontology annotations
Aspect: biological process
Evidence codes: IMP mutant phenotype

The directed movement of a protein to a specific location on a chromosome.

Genes annotated directly (2):
- RTS1 (protein phosphatase 2A regulatory subunit RTS1): involved in, IMP (has input SMC2) PMID:24945276; IMP (has input YCG1) PMID:24945276
- SGO1 (Sgo1p): involved in, IMP (happens during mitotic M phase; has input RTS1; has target end location condensed chromosome, centromeric region) PMID:24945276; IMP (has input SMC2) PMID:24945276; IMP (has input YCG1) PMID:24945276; IMP (part of mitotic cell cycle) PMID:24945276

Further genes annotated to more specific terms (4):
SCC4, RAP1, SCC2, HAP1

Identifier: GO:0070199
Synonyms: establishment of protein localisation to chromosome
Parent terms: is a establishment of protein localization to organelle
Child terms with annotated genes: establishment of protein localization to telomere (1); establishment of protein localization to chromatin (4)
